Organism: Homo sapiens
Source: DisGeNET, all sources
Class: Disease or Syndrome

Score 0.3 or more (11):
AK1, CCND1, CTNNB1, EIF4E, EIF4EBP1, MTOR, GSK3B, PIK3CD, WNT3, ARHGAP29, WNT10A

Disease: Lymphoma, Lymphocytic, Intermediate
UMLS: C0751958
